Organism: Caenorhabditis elegans
Source: WormEnrichr library GO Biological Process GeneRIF
Set type: genes linked to the term through PubMed papers that mention both

Genes (13):
- ist-1 (IRS-type PTB domain-containing protein)
- mir-1 (ncRNA)
- unc-52 (Basement membrane proteoglycan;Basement membrane-specific heparan sulfate proteoglycan core protein;Ig-like domain-containing protein)
- acn-1 (Inactive angiotensin-converting enzyme-related protein)
- let-7 (ncRNA)
- tsn-1 (Staphylococcal nuclease domain-containing protein 1)
- bed-3 (Zinc finger BED domain-containing protein 3)
- gsk-3 (Glycogen synthase kinase-3)
- eff-1 (Protein kinase domain-containing protein)
- mir-51 (ncRNA)
- nid-1 (Nidogen)
- dpl-1 (Transcription factor dpl-1)
- ced-7 (ABC transporter ced-7;ABC transporter domain-containing protein)

Gene list: ncRNA metabolic process (GO:0034660)
